renal carcinoma
Rattus norvegicus, Alliance of Genome Resources disease annotations

A kidney cancer that derives from the lining of the proximal convoluted tubule (the very small tubes in the kidney that filter the blood and remove waste products).

Identifier: DOID:4451
Synonyms: carcinoma of kidney; kidney carcinoma
Parent terms: is a kidney cancer; is a carcinoma
Child terms with annotated genes: renal cell carcinoma (240)
Evidence codes: IEA electronic annotation; IEP expression pattern

Associated genes (8):
- Cdk9 (cyclin-dependent kinase 9): implicated via orthology, IEA based on SGV1 (Sce)
- Fosl1 (FOS like 1, AP-1 transcription factor subunit): marker, IEP PMID:9405228
- Fosl2 (FOS like 2, AP-1 transcription factor subunit): marker, IEP PMID:9405228
- Jun (Jun proto-oncogene, AP-1 transcription factor subunit): marker, IEP PMID:9405228
- Junb (JunB proto-oncogene, AP-1 transcription factor subunit): marker, IEP PMID:9405228
- Jund (JunD proto-oncogene, AP-1 transcription factor subunit): marker, IEP PMID:9405228
- Letmd1 (LETM1 domain containing 1): marker via orthology, IEA based on LETMD1 (Hsa)
- Mcph1 (microcephalin 1): marker via orthology, IEA based on MCPH1 (Hsa)

Further genes annotated to more specific terms (239):
Sparc, Slc49a4, Smarcb1, Tnfrsf1b, Mlh1, Plau, Srsf5, Ghrh, Prcc, Bik, Abcb1b, Ccnb1, Kdm6a, Fgf2, Tnfrsf1a, Stat3, Fto, Rela, Pdgfrb, F2, Ccnd3, Terc, Bax, Abcg2, Atp5pb,
Pten, Wnt11, Egln1, Tymp, Bax-ps2, Ppat, Egfr, C4a, Pmepa1, Srsf6, Pcna, Lnpep, Mmp1b, Bad, Erbb4, Gstp1, Dll4, Myc, Atp5mc2l2, Mir210, Setd2, Ackr3, Havcr1, Anxa1, Btg2,
Ctla4, Mgp, Xrcc1, Cdk4, Timp2, Pak4, Cdkn2a, Aurka, Tnf, Map3k8, Abcb1a, Tp73, Psmb9, Msh2, Kat8, Kras, Timp3, Nme1, Akt3, Jup, Skp2, Apc, Mmp1, Wif1, Tfe3,
Flt1, Birc5, Gata2, Tsc2, Cdkn1b, Vhl, Havcr1l1, Fhit, Egln2, Mok, Cav1, Rb1, Adgrb1, Hnf1a, Mmp9, Cd46, Igfbp3, Kit, Klk6, Vwf, Mmp12, Cdkn2b, Ppbp, Mtor, Srsf4,
Cxcl12, Angpt1, Rnf139, Havcr2, Timp4, Arnt, Ang, Flcn, Abcg3, Ptgs2, Ctnnb1, Igf1r, Nnmt, Cxcr1, Ca9, RT1-Db2, Pld2, Fas, Timp1, Gstm2, Alox12, Bmp6, Ang2, Gsr, Bcl2l1,
Mmp2, Vegfa, Tnfrsf10b, Nrp1, Txnip, Timd2, Bsg, Egln3, Ccnd1, Birc3, Bcl2, Mapk1, Gata1, Thrb, RT1-Db1, Crp, Srsf1, Ctnna1, Bmp7, Manf, Cd46l1, Cd44, Igfbp7, Iscu, Comt,
Ager, Atp5mc2, Muc1, Afp, Insr, Gstt1, Birc2, St14, Pdpn, Ogg1, Bmp4, Havcr1l2, Agtr1a, Ccne1, Il2, Smarcc1, Pgf, Cxcr4, Rassf1, Fn1, Eng, Smad2, Cad, Il4r, Tert,
Srsf2, Map2k1, Lep, Spink1l, Casp3, Tfrc, Cdc14b, Vegfc, Nr3c1, Pfas, Kcnh1, Bak1, Frs2, Ltf, Hoxb13, Anxa2, Fgfr1, Srsf7, Agtr2, Nf2, Cyp1a1, Mthfr, Abcg3l4, Spink1, Pak1,
Akt1, Pik3r1, Agtr1b, Kank1, Mir31, C4b, Kdm6b, Csf1r, Smad4, Tgfb1, Epas1, Hif1a, Atp5mc2l1, Tlr9, Mmp3, Atp5po, Kdm4c, Abcg3l2, Xiap, Il1rn, Ep300, Gstm1, Sfrp1, Ddr1, Erbb2,
Pdcd1, Pdgfb, Ptgs1, Cdk2, Thra, Pml, Amacr, Pbrm1, Hnf1b, Tp53, Pak6, Pdgfra, Met, Cdh1
